# Inpp5d

Organism: Mus musculus
Source: miEAA, miRTarBase mature

microRNAs (6):
- mmu-miR-155-5p
- mmu-miR-210-3p
- mmu-miR-3074-5p
- mmu-miR-466f-3p
- mmu-miR-691
- mmu-miR-875-3p
